Organism: Mus musculus
Source: Gene Ontology annotations
Aspect: biological process
Evidence codes: IMP mutant phenotype

Genes annotated directly (2):
- Ca2 (carbonic anhydrase 2): involved in, IMP PMID:20150244
- Slc26a6 (solute carrier family 26, member 6): involved in, IMP PMID:20150244

GO term: positive regulation of dipeptide transmembrane transport
Any process that activates or increases the frequency, rate or extent of dipeptide transmembrane transport.
Identifier: GO:2001150
Synonyms: positive regulation of dipeptide membrane transport
Parent terms: is a positive regulation of transmembrane transport; is a positive regulation of dipeptide transport; is a regulation of dipeptide transmembrane transport
Regulates: positively regulates dipeptide transmembrane transport
